# axonal fasciculation

Organism: Sus scrofa
Source: Gene Ontology annotations
Aspect: biological process
Evidence codes: IBA biological aspect of ancestor; IEA electronic annotation

The collection of axons into a bundle of rods, known as a fascicle.

Genes annotated directly (1):
- CRTAC1 (cartilage acidic protein 1): involved in, IBA

Genes annotated directly: involved in, IEA (5):
- ARHGAP35 (Rho GTPase activating protein 35)
- CDK5R1 (cyclin dependent kinase 5 regulatory subunit 1)
- EPHB2 (EPH receptor B2)
- EPHB3 (EPH receptor B3)
- RTN4 (reticulon 4)

Further genes annotated to more specific terms (1):
- EPHA4 (EPH receptor A4)

Identifier: GO:0007413
Parent terms: is a neuron recognition; is a neuron projection fasciculation; part of axon development
Child terms with annotated genes: fasciculation of sensory neuron axon (1); fasciculation of motor neuron axon (1)
